Gene group: Ethanolamine kinase family (ETNK)
Species: Homo sapiens
Database: HGNC gene groups
Description: The ethanolamine kinases, and closely related choline kinases, catalyze the first step of the Kennedy pathway, which is the ATP-dependent phosphorylation of ethanolamine or choline, forming PE or PC, respectively, and the byproduct ADP. Mammalian cells carry two ethanolamine-specific kinases: ETNK1 and ETNK2 that have negligible choline kinase activity. References: PMID:29928787.
Identifier: HGNC group 3532

Members (2):
- ETNK1 (ethanolamine kinase 1)
- ETNK2 (ethanolamine kinase 2)
